Organism: Homo sapiens
Source: Harmonizome dataset GlyGen Glycosylated Proteins
Set type: glycan
Association: protein-ligand (chemical) associations curated from protein association studies
Measurement: association by literature curation

Genes (30):
ACE2, AGT, AHSG, APOB, APOD, APOH, ATRN, AZGP1, CLU, CP, F3, FLNB, HP, HPX, IFNAR2, IGHA1, IGHG4, IGHM, KNG1, LAMP2, LGALS3BP, MPO, ORM1, ORM2, RASGRF1,
RBM44, SEMA3F, SERPINA3, SERPINA6, VTN

Gene set: G40926MX
Link: https://glygen.org/glycan/G40926MX
